# Gata6 (GATA binding protein 6)

Organism: Mus musculus
Source: RegNetwork

Targets (29):
Nucleolin, Zfpm1, Med1, Myocd, Nkx2-1, Ubc, Cdkn1a, Zfpm2, Calr, Gata5, Sox17, Ttf1, Tbx3, Foxa2, Cdx2, Tagln, Dab2, Lmcd1, Gata2, Emx1, Bmi1, Smad4, Thap11, Gata1, Ppara,
Gata3, Nkx2-2, Gata4, Wnt7b
